Organism: Dictyostelium discoideum
Source: Gene Ontology annotations
Aspect: biological process
Evidence codes: IBA biological aspect of ancestor; IEA electronic annotation

Genes annotated directly (5):
- CSN1 (COP9 signalosome complex subunit 1): involved in, IBA
- CSN7 (COP9 signalosome complex subunit 7): involved in, IBA
- CSN2 (COP9 signalosome complex subunit 2): involved in, IBA
- CSN6 (COP9 signalosome complex subunit 6): involved in, IEA
- CSN8 (COP9 signalosome complex subunit 8): involved in, IEA

GO term: protein deneddylation
The removal of a ubiquitin-like protein of the NEDD8 type from a protein.
Identifier: GO:0000338
Parent terms: is a protein modification by small protein removal
